GO term: negative regulation of wound healing, spreading of epidermal cells
Species: Mus musculus
Database: Gene Ontology annotations
Description: Any process that stops, prevents or reduces the frequency, rate or extent of wound healing, spreading of epidermal cells.
Identifier: GO:1903690
Synonyms: down regulation of wound healing, spreading of epidermal cells; down-regulation of wound healing, spreading of epidermal cells; downregulation of wound healing, spreading of epidermal cells
Parent terms: is a negative regulation of cell migration; is a negative regulation of wound healing; is a regulation of wound healing, spreading of epidermal cells
Regulates: negatively regulates wound healing, spreading of epidermal cells
Aspect: biological process
Evidence codes: IEA electronic annotation; IMP mutant phenotype; ISO sequence orthology

Genes annotated directly (5):
- Phldb2 (pleckstrin homology like domain, family B, member 2): involved in, IEA; ISO
- Clasp1 (CLIP associating protein 1): involved in, ISO
- Fignl2 (fidgetin-like 2): involved in, IMP PMID:25756798
- Pten (phosphatase and tensin homolog): involved in, ISO
- Clasp2 (CLIP associating protein 2): involved in, ISO
